# negative regulation of collecting lymphatic vessel constriction

Organism: Mus musculus
Source: Gene Ontology annotations
Aspect: biological process
Evidence codes: IEA electronic annotation; ISO sequence orthology

Any process that stops, prevents or reduces the frequency, rate or extent of collecting lymphatic vessel constriction.

Genes annotated directly (1):
- Nppa (natriuretic peptide type A): involved in, ISO; IEA

Identifier: GO:1903815
Synonyms: down regulation of collecting lymphatic vessel constriction; down regulation of lymphatic vessel myogenic constriction; down-regulation of collecting lymphatic vessel constriction; down-regulation of lymphatic vessel myogenic constriction; downregulation of collecting lymphatic vessel constriction; downregulation of lymphatic vessel myogenic constriction
Parent terms: is a negative regulation of multicellular organismal process; is a regulation of collecting lymphatic vessel constriction
Regulates: negatively regulates collecting lymphatic vessel constriction
